# epithelial cell proliferation involved in lung morphogenesis

Organism: Mus musculus
Source: Gene Ontology annotations
Aspect: biological process
Evidence codes: IEA electronic annotation; IGI genetic interaction; ISO sequence orthology

The multiplication or reproduction of epithelial cells, resulting in the expansion of a cell population that contributes to the shaping of the lung.

Genes annotated directly (3):
- Bmp4 (bone morphogenetic protein 4): acts upstream of or within, ISO PMID:8674409
- Map2k1 (mitogen-activated protein kinase kinase 1): acts upstream of or within, IGI with Map2k2 (occurs in left lung epithelium) PMID:25100655; IGI with Map2k2 (occurs in right lung epithelium) PMID:25100655 | involved in, IEA
- Map2k2 (mitogen-activated protein kinase kinase 2): acts upstream of or within, IGI with Map2k1 (occurs in left lung epithelium) PMID:25100655; IGI with Map2k1 (occurs in right lung epithelium) PMID:25100655 | involved in, IEA

Identifier: GO:0060502
Parent terms: is a epithelial cell proliferation; part of lung morphogenesis; part of lung epithelium development
